Organism: Mus musculus
Source: miEAA, GO Annotations indirect mature

microRNAs (56):
mmu-let-7b-5p, mmu-miR-1188-5p, mmu-miR-122-5p, mmu-miR-124-3p, mmu-miR-136-5p, mmu-miR-142a-3p, mmu-miR-143-3p, mmu-miR-145a-5p, mmu-miR-155-5p, mmu-miR-185-5p, mmu-miR-1904, mmu-miR-212-3p, mmu-miR-216a-5p, mmu-miR-216b-5p, mmu-miR-223-3p, mmu-miR-24-3p, mmu-miR-26a-5p, mmu-miR-290a-5p, mmu-miR-292a-5p, mmu-miR-3098-3p, mmu-miR-323-5p, mmu-miR-329-3p, mmu-miR-33-5p, mmu-miR-340-5p, mmu-miR-342-3p,
mmu-miR-3473a, mmu-miR-362-3p, mmu-miR-362-5p, mmu-miR-466d-5p, mmu-miR-466f-3p, mmu-miR-466h-5p, mmu-miR-466i-3p, mmu-miR-466i-5p, mmu-miR-466j, mmu-miR-466k, mmu-miR-466l-5p, mmu-miR-466m-3p, mmu-miR-466m-5p, mmu-miR-466n-5p, mmu-miR-466o-3p, mmu-miR-466q, mmu-miR-467f, mmu-miR-5101, mmu-miR-5113, mmu-miR-541-5p, mmu-miR-544-3p, mmu-miR-568, mmu-miR-669f-3p, mmu-miR-669m-5p, mmu-miR-694,
mmu-miR-698-3p, mmu-miR-712-5p, mmu-miR-714, mmu-miR-741-3p, mmu-miR-7a-5p, mmu-miR-882

microRNA set: positive regulation of wound healing (GO:0090303)
